# flecainde pharmacodynamics pathway

Organism: Homo sapiens
Source: Rat Genome Database Pathway Ontology annotations
Evidence codes: EXP inferred from experiment

The pathway of flecainide-target interaction and of the biochemical or physiological responses to drug. The drug is an antiarrhythmic agent that acts by blocking sodium and possibly other channels in cardiomyocytes. Genetic variations can cause differences in the response of the organism to the drug.

Genes annotated directly: EXP from SMPDB (60):
- ABCC8 (ATP binding cassette subfamily C member 8)
- ABCC9 (ATP binding cassette subfamily C member 9)
- ADRB1 (adrenoceptor beta 1)
- AGTR1 (angiotensin II receptor type 1)
- ALG10B (ALG10 alpha-1,2-glucosyltransferase B)
- ATP1A1 (ATPase Na+/K+ transporting subunit alpha 1)
- ATP1A2 (ATPase Na+/K+ transporting subunit alpha 2)
- ATP1A3 (ATPase Na+/K+ transporting subunit alpha 3)
- ATP1A4 (ATPase Na+/K+ transporting subunit alpha 4)
- ATP1B1 (ATPase Na+/K+ transporting subunit beta 1)
- ATP1B2 (ATPase Na+/K+ transporting subunit beta 2)
- ATP1B3 (ATPase Na+/K+ transporting subunit beta 3)
- ATP1B4 (ATPase Na+/K+ transporting family member beta 4)
- ATP2A2 (ATPase sarcoplasmic/endoplasmic reticulum Ca2+ transporting 2)
- CACNA1C (calcium voltage-gated channel subunit alpha1 C)
- CACNA1G (calcium voltage-gated channel subunit alpha1 G)
- CACNA1H (calcium voltage-gated channel subunit alpha1 H)
- CACNA2D2 (calcium voltage-gated channel auxiliary subunit alpha2delta 2)
- CACNB1 (calcium voltage-gated channel auxiliary subunit beta 1)
- CALM1 (calmodulin 1)
- CHRM2 (cholinergic receptor muscarinic 2)
- DLG1 (discs large MAGUK scaffold protein 1)
- FXYD2 (FXYD domain containing ion transport regulator 2)
- HCN4 (hyperpolarization activated cyclic nucleotide gated potassium channel 4)
- ITPR1 (inositol 1,4,5-trisphosphate receptor type 1)
- KCNA5 (potassium voltage-gated channel subfamily A member 5)
- KCND3 (potassium voltage-gated channel subfamily D member 3)
- KCNE1 (potassium voltage-gated channel subfamily E regulatory subunit 1)
- KCNE2 (potassium voltage-gated channel subfamily E regulatory subunit 2)
- KCNH2 (potassium voltage-gated channel subfamily H member 2)
- KCNIP2 (potassium voltage-gated channel interacting protein 2)
- KCNJ11 (potassium inwardly rectifying channel subfamily J member 11)
- KCNJ2 (potassium inwardly rectifying channel subfamily J member 2)
- KCNJ3 (potassium inwardly rectifying channel subfamily J member 3)
- KCNJ4 (potassium inwardly rectifying channel subfamily J member 4)
- KCNJ5 (potassium inwardly rectifying channel subfamily J member 5)
- KCNJ8 (potassium inwardly rectifying channel subfamily J member 8)
- KCNK1 (potassium two pore domain channel subfamily K member 1)
- KCNQ1 (potassium voltage-gated channel subfamily Q member 1)
- MYLK (myosin light chain kinase)
- PLCB1 (phospholipase C beta 1)
- PLN (phospholamban)
- PRKACA (protein kinase cAMP-activated catalytic subunit alpha)
- PRKAR1A (protein kinase cAMP-dependent type I regulatory subunit alpha)
- RYR2 (ryanodine receptor 2)
- SCN5A (sodium voltage-gated channel alpha subunit 5)
- SLC8A1 (solute carrier family 8 member A1)
- SNTA1 (syntrophin alpha 1)
- SNTB1 (syntrophin beta 1)
- SNTB2 (syntrophin beta 2)
- TNNC1 (troponin C1, slow skeletal and cardiac type)
- TNNC2 (troponin C2, fast skeletal type)
- TNNI1 (troponin I1, slow skeletal type)
- TNNI2 (troponin I2, fast skeletal type)
- TNNI3 (troponin I3, cardiac type)
- TNNT1 (troponin T1, slow skeletal type)
- TNNT2 (troponin T2, cardiac type)
- TNNT3 (troponin T3, fast skeletal type)
- TPM1 (tropomyosin 1)
- TPM2 (tropomyosin 2)

Identifier: PW:0002033
Parent terms: is a flecainide drug pathway
